Vatalanib succinate
Homo sapiens, DSigDB

Evidence: Therapeutic Target Database

Inhibitor (4):
EGFR FLT1 FLT4 KDR
